SLX1B (Homo sapiens): relations recorded in curated interaction databases

SLX1B interacts with ANXA1 (IntAct/BioGRID) [PMID 19596235]; ARNT (IntAct/BioGRID) [PMID 28514442, 33961781]; ATG3 (IntAct) [PMID 19596235]; ATG4B (IntAct) [PMID 19596235]; BACH1 (IntAct/BioGRID) [PMID 28514442, 33961781]; CALM1 (BioGRID) [PMID 19596235]; CALM2 (IntAct/BioGRID) [PMID 19596235]; CALM3 (BioGRID) [PMID 19596235]; CDKN2C (IntAct/BioGRID) [PMID 28514442, 33961781]; CUL1 (IntAct/BioGRID) [PMID 19596235]; DDX20 (IntAct/BioGRID) [PMID 19596235]; DUSP10 (BioGRID) [PMID 21988832]; EAPP (IntAct/BioGRID) [PMID 28514442]; EME1 (IntAct/BioGRID) [PMID 19595721, 19596235]; ERCC1 (IntAct/BioGRID) [PMID 19595721, 19596235, 28514442]; ERCC4 (IntAct/BioGRID) [PMID 19595721, 19596235, 19596236]; FAM83D (BioGRID) [PMID 33961781]; FKBP10 (IntAct/BioGRID) [PMID 19596235]; FLYWCH2 (IntAct/BioGRID) [PMID 28514442, 33961781]; FTL (BioGRID) [PMID 33961781]; GABARAP (IntAct) [PMID 19596235]; GEMIN4 (IntAct/BioGRID) [PMID 19596235]; GEMIN6 (IntAct/BioGRID) [PMID 19596235]; GPBP1 (IntAct/BioGRID) [PMID 28514442, 33961781]; GRB2 (BioGRID) [PMID 21988832].
SLX1B interacts with HDAC6 (IntAct/BioGRID) [PMID 28514442]; HMMR (IntAct/BioGRID) [PMID 28514442, 33961781]; HUWE1 (IntAct/BioGRID) [PMID 19596235]; INTS14 (BioGRID) [PMID 33961781]; KRT3 (IntAct) [PMID 19596235]; KRT4 (IntAct) [PMID 19596235]; KRT84 (IntAct) [PMID 19596235]; MAP3K21 (IntAct/BioGRID) [PMID 28514442, 33961781]; MUS81 (IntAct/BioGRID/HPRD) [PMID 19595721, 19596235, 19596236]; MYH11 (IntAct/BioGRID) [PMID 19596235]; NCOA1 (IntAct/BioGRID) [PMID 28514442, 33961781]; PAGR1 (IntAct/BioGRID) [PMID 19596235]; PIPSL (BioGRID) [PMID 33961781]; PLK1 (IntAct/BioGRID) [PMID 19596235, 32707033]; PSMA1 (IntAct/BioGRID) [PMID 19596235]; PSMA2 (IntAct/BioGRID) [PMID 19596235]; PSMA3 (IntAct/BioGRID) [PMID 19596235]; PSMA4 (IntAct/BioGRID) [PMID 19596235]; PSMA5 (IntAct/BioGRID) [PMID 19596235]; PSMA6 (IntAct/BioGRID) [PMID 19596235]; PSMA7 (IntAct/BioGRID) [PMID 19596235]; PSMB1 (IntAct/BioGRID) [PMID 19596235]; PSMB2 (IntAct/BioGRID) [PMID 19596235]; PSMB3 (IntAct/BioGRID) [PMID 19596235]; PSMB5 (IntAct/BioGRID) [PMID 19596235].
SLX1B interacts with PSMD11 (IntAct/BioGRID) [PMID 19596235]; PSMD6 (IntAct/BioGRID) [PMID 19596235]; PSME3 (IntAct/BioGRID) [PMID 19596235]; PSME4 (IntAct/BioGRID) [PMID 28514442, 33961781]; RAN (IntAct/BioGRID) [PMID 19596235]; S100A8 (IntAct/BioGRID) [PMID 19596235]; SLC25A13 (IntAct/BioGRID) [PMID 19596235]; SLIRP (IntAct/BioGRID) [PMID 19596235]; SLX4 (IntAct/BioGRID/HPRD) [PMID 19595721, 19596235, 19596236, 23093618, 24012755, 31495888 and 2 more]; SLX4IP (IntAct/BioGRID) [PMID 19596235]; SMN1 (IntAct/BioGRID) [PMID 19596235]; SMN2 (IntAct/BioGRID) [PMID 19596235]; STRAP (IntAct) [PMID 19596235]; THAP11 (IntAct/BioGRID) [PMID 21988832]; TIMM17B (IntAct/BioGRID) [PMID 19596235]; TOP3A (IntAct/BioGRID) [PMID 28514442, 33961781]; TUBA1B (BioGRID) [PMID 21988832]; UBR4 (IntAct/BioGRID) [PMID 28514442]; UBR7 (IntAct/BioGRID) [PMID 28514442]; UQCC1 (IntAct/BioGRID) [PMID 28514442]; UQCC2 (IntAct/BioGRID) [PMID 28514442]; UQCRC2 (IntAct/BioGRID) [PMID 19596235]; USP4 (IntAct/BioGRID) [PMID 28514442, 33961781].
SLX1B is affected by zinc(2+) (IntAct) [PMID 14681455, 19596236, 34804132].
SLX1B is in a complex with SLX4 (IntAct) [PMID 14681455, 19596236, 34804132].